# backing not sustained

Organism: Caenorhabditis elegans
Source: WormBase phenotype annotations

Animals initiate but do not continue backward movement, similar to control animals.

Genes whose perturbation gives this phenotype (2):
- F53F10.9: (allele) WBPaper00000914; (allele) WBPaper00031470
- unc-108 (Ras-related protein Rab-2): (allele) WBPaper00000914; (allele) WBPaper00031470; (RNAi) WBPaper00031470

Identifier: WBPhenotype:0001325
Parent terms: is a backward locomotion variant
